Organism: Homo sapiens
Source: ChEA3 tissue library, brain
Content: genes co-expressed with the factor in samples of this tissue

Co-expressed genes (300):
COL5A2, NIBAN2, P4HB, PIEZO1, SLC4A2, COL1A2, ADGRA2, PKM, EHBP1L1, EDNRA, PRRX1, SHC1, IRAK1, ITPR3, MYO1C, TAGLN2, CAVIN1, COL5A1, FLNB, TLN1, ACTN4, LAMB1, S100A11, RAVER1, MYOF,
FLII, LOXL2, SBNO2, RRBP1, EMILIN1, FURIN, TCIRG1, HMCN1, CAPN2, S100A16, GJD3, BCL9L, SEC61A1, GANAB, TGFB1, KIRREL1, CALR, ASPH, PRKCSH, ITGA3, DDR2, ITGA5, PDGFRB, COL12A1, EHD2,
PCOLCE, FBN1, MMP2, FLNA, PLEKHG4, FXYD5, LASP1, ANKRD52, PPAN-P2RY11, ZYX, LGALS1, COL6A2, SMTN, COL3A1, FSTL1, WDR1, CAPN1, COL16A1, FLNC, PLP2, MYH9, HDLBP, COPZ2, PXN, GRN,
EIF4G1, RHOD, FKBP10, NYNRIN, ISY1-RAB43, CGB7, G6PD, ALX4, PLOD1, MARVELD1, EFEMP2, KRT80, PLEC, ARSI, SQOR, CHPF2, PLAU, ARFGAP1, COL14A1, COL8A2, ACADVL, TWIST2, CTB-60B18.22, XXBAC-BPG246D15.9, SVEP1,
PLOD2, ALDH1A3, RHOC, LRRC59, LTBP3, ZBTB7B, MMP14, SCARF2, MXRA5, MSN, SERPINH1, OSMR, SLC7A5, CAV1, EPS8L2, ARHGDIA, ARHGEF1, TSSK5P, S100A6, LAPTM4A, PDIA3, CTAGE8, ECE1, ACTN1, CXCL12,
RPS6KA4, MME, KCNN4, TPM4, MEOX2, ADAM15, SLC12A4, ITGB1, TGFBI, PFN1, TBC1D2B, RAB1B, COL26A1, SNAI2, CLIC4, TRIM28, KRT7, FBLN2, ANXA1, PERM1, QSOX1, LAMC1, ELK3, TPD52L2, LMF2,
NACC1, LAMB3, COL6A3, TUBB4B, TGFBR2, GIPC1, IGFBP6, CNOT12, NID2, TNMD, LAMB2, PLOD3, TGM2, STEAP3, TSPO, CAVIN3, TXNDC5, PADI3, LAMA5, CD109, MVP, CD151, ITGB3, TICAM1, NDST1,
GALNT2, PTK7, ALDOA, SQSTM1, CTSD, FBN3, TNFRSF12A, LAMP1, BARX1, INTS1, PEAR1, AKT1, CALU, TEKTIP1, COL6A1, LOXL1, TMCO4, NT5E, ABL1, ERGIC1, ESYT1, TBX2, BSG, SELENON, S100A10,
PVR, COL7A1, TIMP2, SMG5, CSPG4, RPS2P5, PLXNB2, FOSL2, CAPNS1, ANAPC2, BDKRB2, SDC4, MYEOV, AHNAK, GAPDH, AREG, MYL9, SND1, FOSL1, PIAS3, PKP3, P4HA2, RUSF1, MGAT4B, CD164,
SEMA3F, CGB8, GPRC5A, TRAM2, HCG4P7, ETS1, NPLOC4, OLFML2B, SEC24D, NDOR1, TMEM259, MAN1B1, NFKB2, GCN1, CDH11, SLC39A7, FN1, SLC38A2, PRRC2A, COL1A1, SSC5D, HSPG2, ADAMTSL1, EMP3, ADGRE5,
TBX3, TAP2, FASTK, TPM2, IGFBP4, RAC2, GFPT2, LRP10, BLTP2, LRP1, BNC1, ERRFI1, CD248, SLC16A13, SURF4, CDC42EP1, LMNB2, ACTB, RRAS, TMEM214, PPIB, NID1, SFN, BMP1, STXBP2,
SPARC, KRT8P18, SLC6A6, AP2M1, CREB3L1, P3H3, HDGF, CARM1, SEPTIN9, DCN, FOXL1, SACK1H, CYBA, PERP, RP11-443P15.2, PFKP, IL24, LOX, ARHGEF5, FAM120A, IL1R1, IGFBP3, CLMP, NCLN, EIF3B

Transcription factor: RARG (retinoic acid receptor gamma)
